Compound: SNF-9007
Species: Homo sapiens
Database: Probes & Drugs

Targets (4):
- OPRM1 (opioid receptor mu 1): biochemical pActivity 6.66; cellular pActivity 5.28
- CCKBR (cholecystokinin B receptor): biochemical pActivity 9.1; cellular pActivity 8.67
- OPRD1 (opioid receptor delta 1): biochemical pActivity 7.54; cellular pActivity 6.78
- CCKAR (cholecystokinin A receptor): cellular pActivity 5.5
